# SKMEL19

Organism: Homo sapiens
Source: Harmonizome dataset DepMap CRISPR Gene Dependency
Set type: cell line
Association: gene-cell line associations by sensitivity of cell line to gene knockdown
Measurement: relative cell proliferation

Cutaneous Melanoma cell line (Cancer Dependency Map)

Genes (1073):
TAS2R40, ALAS2, FBH1, FAM163B, KRTAP1-4, MEGF6, TRAK2, NLRP10, MIGA1, CYP20A1, GSG1, OSTM1, KRT27, WNT9A, AFAP1L1, SPATA2L, CHGA, CCSER1, SLC39A3, ALOX15B, RAB27A, RNF157, LAD1, ZNF346, ACSL1,
FXR2, CNNM1, IL21, ALKBH2, ESRRG, NPTX1, SPOCK1, GDF2, ASB9, SLC43A2, HCFC2, LEMD1, TRAF3IP2, IGSF10, CNTNAP4, RABGAP1L, NRSN2, MYL10, CTSH, TCEA2, MAP7D2, VSTM2A, CTF1, NEURL2, S100A5,
PHLDB3, BNC2, RDH8, TRIM2, LRRIQ4, IQCJ, KLC4, DDX25, DOK5, TRPM8, HDGFL3, GATM, AP1S3, C5orf52, FAT4, ZBTB21, VGF, FAM20A, DGKI, GRP, FFAR4, MCOLN1, FAM120AOS, HLA-DPA1, SHH,
ZNF414, LSMEM2, DCAF8L1, L3MBTL3, SETD7, BFAR, HACL2, CA13, MYH11, CYP2A6, CDK16, EIF2D, KLK10, DCHS2, NR1H3, TNNC1, FAM43B, POC5, ANGPTL4, LCA5L, QPCT, L1TD1, MXD4, GFRA4, TRIM4,
TANK, OSMR, HACL1, ARID4A, TNPO2, C16orf96, DNAJC27, SLC5A11, AP4B1, TPD52, TRIM35, OR8B2, LRP3, WDSUB1, ZC4H2, ARFIP2, PSTPIP1, LCE2D, PITPNB, DDX60L, GPR158, MAFK, MYH8, NF2, ANGPTL8,
OTOL1, ZNF558, MATN3, ID4, FMR1NB, LHX5, TK2, SYCP3, OTUD1, FAM181B, CDH9, TUBB1, ACADL, NUDT15, NAT1, ELSPBP1, ROS1, NKX1-2, ZNF266, DHX32, NET1, CDCA4, SUGCT, BABAM2, ABHD6,
COL23A1, DHRS12, NAV2, CDC25C, LATS2, SLAIN1, UBQLN1, INAVA, CARD11, DPP7, TBCCD1, PCDHA2, TMEM131L, DUSP3, TENM3, ZNF311, NWD2, CA12, CSF3R, TSN, QSOX2, NIBAN3, AMDHD1, SLC27A1, KCNA3,
TMEM150A, CFAP251, GHR, MEIS1, CALML4, MAP3K6, PEAK3, PTTG1IP, GMNC, MOGAT1, BMERB1, LIMK2, NANOS3, CRY1, KLHL36, PLA2G6, NRG3, MAB21L3, LIMCH1, KCNMB4, GAL3ST4, DDC, ZNF174, AP5Z1, NR1I2,
GLUD1, SLC12A3, TPTE2, SCGB1D4, HPCA, LYPD4, MFSD6, HROB, NFATC4, ADH6, TMEM259, ARAP1, SEMA6A, SLC29A4, SDR9C7, TOM1L1, PAX2, STARD10, STK32C, MACROD2, AMFR, EVI5L, THSD4, CASK, P4HTM,
H1-1, EGFL8, CCDC175, SLC22A16, TFAP2A, CLDN7, ZNF283, RAB38, CUZD1, MYH3, MAGEA10, PDCD1, AGPAT2, PCDH20, TP53INP2, PGAM4, KRTAP5-6, IFT54, MRGPRX4, SLC8B1, PMS1, DENND6B, TMEM184B, PANK3, EFNA1,
CD7, TNFSF9, HES4, EBAG9, GPBAR1, LRRC27, TMEM184C, TREML2, ATXN1, TAAR1, MB21D2, GNGT2, MVB12B, ZFYVE16, OR51A2, EIF2AK3, ATG16L2, RSPO2, THEMIS2, MMP2, NHERF1, DUSP4, GIMAP7, QRICH2, CLDN8,
MSANTD1, C5orf22, EEF1AKMT1, AP2A1, DYM, SYNGR1, PRKAR2B, ERI3, EXD2, SLC7A14, ZNF668, DLX4, NEMF, MLEC, MAPDA, WWOX, PHF7, DVL1, PRRT3, CSGALNACT2, SVIL, KRT20, SUSD5, FAM162A, BHLHE23,
ACAA1, GPCPD1, PATE1, RCHY1, GPR153, CNKSR3, TXNDC2, CPE, PTX3, ARGFX, STON1, ATP8B3, SCARF1, LIAT1, MCEE, AMIGO1, ANO1, RPS6KB1, ZNF816, RGSL1, H1-4, PTGS1, MORF4L2, FADS6, CIZ1,
SHISA6, TMLHE, HRC, EPYC, HCN1, IL3, TSKU, EEF1D, OR52E2, PAX3, TBC1D2B, LDOC1, OR2AG2, EPHA5, ISOC2, CPLANE2, CORO1A, HVCN1, ATP13A3, HIVEP1, BAIAP3, TRIML2, BCAS4, PHLDA2, PROP1,
GOLGA1, HAS2, FGFBP3, FBLN2, SLC38A7, SLC4A1AP, SCN9A, RAP1GAP, SLC25A42, RGR, IL12RB1, TECRL, REX1BD, KLHL17, OR1N1, C21orf140, PPID, CFAP46, DOP1A, CHRAC1, AMH, MITF, TBC1D2, TMEM253, KCNJ14,
TAS2R38, NLRP14, CFAP410, EOGT, STOML2, STK17A, KLF9, NCOA1, RAB33B, GFI1B, RGS3, PSAPL1, VDAC2, KLRF2, CD300E, MANBAL, CPED1, HAS3, DGKE, TULP2, COL1A2, GDF7, SLC25A27, CHRNB3, SLC26A11,
URGCP, KDM5C, MAPRE2, OR5H6, ZC2HC1B, DNTT, TNIP2, SLC22A23, C8orf76, ANKRD28, ZNF235, SFTPC, MGMT, TAAR5, PRKN, SEC31A, GMEB1, JMJD8, NAGK, OMG, CTBS, ZFHX2, ZNF579, FBXW4, SESN2,
ACAD10, NRP2, MBD2, QTGAL, OSBPL1A, BRAF, IDNK, TAP2, ABCB4, ZNF343, ZMYND15, DAGLB, PRTG, BICRA, ZMYM4, NECAP2, FITM1, CFTR, COPS9, HDDC2, GCNT1, MC1R, ZBTB4, TIMP1, OR6F1,
TFPT, WTIP, DOCK4, ANKRD34C, ZNF780A, MTFR1L, RDH5, KLHL5, LGALS2, IHH, TRIM5, CHRD, GSDMB, BRINP1, SLC25A18, SH3YL1, EPG5, DTNB, SIGLEC8, ARHGEF1, MFAP3L, CAMP, NAIF1, SNX12, RBM34,
PLOD1, CFAP95, NEK4, PAN2, PGBD2, ANKRD65, RBMS2, CYLC2, LAT, TLL1, CPZ, ARAP3, MFN1, MTMR6, TMEM38A, SH3PXD2B, MRO, C10orf105, SMIM11, TNRC18, CFC1B, N4BP3, NDUFAF2, STX6, CRTAM,
ADCYAP1, COA8, CLEC11A, CD40, SRR, SLC6A4, MED13L, PGF, CASP5, MAPK8IP3, STK11IP, RCAN3, C1orf226, TMCO6, SLC17A4, TMTC4, BICD2, PMFBP1, CATSPERT, PCBP4, HRAS, ERG, SOX10, NCF1, EHD4,
FDCSP, RAC3, KLF1, ZBTB42, PPM1E, SYTL2, GZMM, ZNF507, STC2, NAA60, RNASE10, TMEM208, ELK1, ESPNL, FOXO3B, CACNG4, PTBP3, EDDM3B, DPRX, NDNF, SLC6A2, TBX3, ACP6, CACNG2, PAGR1,
WASHC4, INO80D, SPRED3, TEX35, VCAM1, KCNQ1, WASHC2A, TXNL1, CLEC2A, C11orf24, SLC16A1, ZXDB, PRAMEF1, MAP9, DOP1B, ACKR3, RNF130, SPATA7, CCN2, ZNF841, ATXN7L2, DUSP7, KCNA2, SYT13, STARD5,
TECR, EEIG2, NAB2, ASAH2, C12orf60, ALKBH8, C19orf33, ZFAND2A, CRAMP1, TMSB4X, SGSM2, NAPEPLD, HSD17B4, SPNS1, CCDC81, PHRF1, PLPP4, CETN1, FGR, WIPI1, ADAMTSL2, GYG1, CADPS, DLG3, RFXAP,
PHOX2B, ADGRF1, GAGE12H, TNNI3, PACSIN1, CTNNA1, CCDC60, AKR7A2, C10orf90, CCDC112, VNN1, AKAP12, SCRT1, PAIP2, UBFD1, IRGC, RABEP1, ZDHHC23, ZFP92, PTAFR, BLOC1S2, KLK13, ATP2A1, B2M, HOXB4,
INPP5E, SERPINA6, RGS12, FGFBP1, HK1, GFOD2, GLI1, ANKRD13A, NKX3-2, C1QTNF12, OSBPL5, PIGY, ISLR, NPS, TLE1, SPINT3, ZBTB7C, BBC3, PABPN1L, SLC46A3, MFSD1, DMBX1, PPCDC, FGF4, PLK2,
FOXRED2, LRRC8E, TSPAN5, SNX6, GALR1, CCS, WDR41, CNIH1, APOC1, ACSM2B, NINJ1, ANKRD61, ZDHHC18, F8, FAM78B, YIPF2, OVOL1, GPAA1, ZNF587B, CXCL2, XG, KCNQ2, VWA3A, OR6C1, SCYL3,
MBNL1, MATK, NDUFAF6, SFTPB, KCNIP2, KNG1, PLB1, AHNAK2, PRDM16, RAB30, CHML, NPHS1, HPGD, ETFB, IGF2, CORO1C, NUP210L, CCL25, OR51T1, CABCOCO1, ELL3, FNBP1L, HYAL3, RWDD2B, RIMS1,
ARHGAP26, HOMER1, KLHL14, AQP10, OR2H2, SMTNL2, NOVA1, IL18R1, LGALS3, NOX5, PRDM14, NTRK3, PDE3B, CAPNS1, SH3BGR, MESP2, OR10K1, AP2B1, OR51L1, KLF13, ERBIN, SDS, SLC17A3, ARID1A, ENOX2,
ELMOD3, RUSC2, KCNT1, MRGPRX3, PCDHA7, TMEM255B, RPL41, CST2, LAMP1, IRF9, SORBS3, SPAG1, GPR3, ATP2B4, DEAF1, SELENOH, BSND, RABEPK, CTNND1, ZNF551, SPATS2, SIX5, SLC16A10, TSTD2, GADD45B,
E2F4, LTAP1, CD180, GSTO1, KCTD13, REV1, MEI4, XYLT1, GPD2, SCML1, ANKRD52, RNASEL, RBPMS2, ANKRD54, FAP, RNF175, SAMD11, WFDC1, NCCRP1, TTC13, MIPOL1, HLA-F, SELENOV, CCR1, PLPPR3,
IAH1, CADM2, RAB33A, NLRP12, CPLX1, CCDC15, EML6, ZDHHC5, FAAP20, SULT1A1, IQCF1, ZNRF3, NICOL1, ZNF148, MSH3, ARHGAP5, RIC8B, SLC13A3, THAP3, AEBP1, PON2, ALK, HES3, AFAP1L2, SOX9,
NDRG4, CD37, PPP4R3B, KCNB2, PCGF1, RALGPS2, TNFSF8, DOCK11, IRS4, BCDIN3D, FGL1, SLFN11, SYCE1L, RASSF5, ELK4, UBB, NUDT7, NKX2-2, MMP23B, KIAA2013, SLC35E3, CYP39A1, SPMIP4, MYOM2, PLXND1,
CCDC159, EXPH5, DUSP22, STARD3, TSPAN16, RTN4RL1, C1QTNF6, NIPAL2, PNPLA7, PAOX, CEP126, HUS1B, FASN, USP13, EVL, LDLRAD3, IFNA6, FBXL12, PPP4R3A, ZEB2, COLEC12, ARL11, PLAC9, PLEKHF1, SLC38A4,
ARHGAP44, PARVG, ABCD4, ACTL6B, GJC3, SIGLEC6, PTGR2, MCFD2, MTRFR, RHBDF2, HMGN4, SUFU, ATP1B3, PRUNE1, SCT, CIMAP3, NUSAP1, P2RX2, PROSER1, EPC2, EDEM1, GLCCI1, PLD2, GABRB3, TAF11,
ZNF532, GCSAML, CARD18, WDR81, ZNF671, NDUFAF7, NRTN, DNAJA4, ADAMTS12, SUCNR1, TPM4, JHY, MZB1, C2orf72, ZC3H12C, TRPM5, DCST2, MAST3, ZNF512B, TBC1D22B, MTNR1B, PI16, SLC2A4RG, PPP6R3, AKR1B15,
CTNNB1, IMMP1L, ARSG, OR8J3, GOT2, BPIFB1, MED13, CATIP, GNB5, DYNLT2B, DNASE1L1, APOC3, MPP4, ZDHHC20, SREBF1, PRDM6, CRCT1, B3GNT6, C22orf39, UNK, AKAIN1, TEKT2, MIPEP, TNS1, H1-2,
CXCL14, ZBTB43, SDR39U1, MAP1LC3B, KIF13A, S1PR5, OR52I1, ZNF600, ZNF428, AMY2A, LINGO1, MZF1, SCP2, SLC38A2, CA3, MACROH2A2, USP42, SCO2, CD34, SLC43A1, BSN, AGPAT3, FRMPD2, UQCC1, CILP,
CHCHD10, ASIC4, UCHL5, ERICH3, ACTL10, PTPRN2, OAZ2, WDR13, OR10G8, ATP23, TPBG, PIGX, TSKS, ZFP57, TNNC2, FAM174C, ASPDH, TCAF1, MTNAP1, EVA1B, ACTN2, KDM7A, KCNH3, OR2T12, SLC7A1,
SLC26A3, SHC1, TCTN1, HOXC5, SLC9D1, TLNRD1, DNAJA2, RAB39B, AFF3, ADRB1, CD209, SPRY3, ACTR3C, DET1, CIART, GDF1, THEM5, LIPH, MTERF4, SOWAHB, KRTAP4-9, CLIP4, TMEM31, MAMDC2, ADAMTS9,
KLK8, DEPP1, NNT, FUNDC2, BTBD17, NEUROD6, FBXO45, PARP12, MTDH, TADA1, OR6T1, NQO1, EPHA4, CALR3, PROKR2, IFNL2, SLC60A1, TMEM158, ADSS1, TTC39C, GOT1, MAP3K7CL, ETHE1, PCDHGC3, SYNGR4,
SPATA24, TMEM268, TMEM151B, PLA2G1B, BRI3BP, CBLC, CPNE2, SLC3A1, SLC24A5, PGAM5, BABAM1, GBA1, TUT7, SAFB2, IL11, ATG3, DIAPH3, PDGFRA, PTPRS, NPR2, IRX6, TRMO, SCGN, OGFOD3, RAB25,
PCDH15, NDUFA12, HEATR3, FUS, TRIM61, SLC35H1, TBX1, TBC1D9, MPV17, ZNF837, TRIB2, LIX1L, TBKBP1, SLC25A35, NEK11, EIF3L, HTR3D, PAXIP1, IFT46, LRRC74A, PRXL2A, GSTT2B, LPCAT3

Link: https://depmap.org/portal/cell_line/ACH-002005
